Organism: Caenorhabditis elegans
Source: WormEnrichr library GO Biological Process AutoRIF Predicted zscore
Set type: genes predicted for the term from their co-expression with genes already linked to it

Genes (200):
aat-3, aat-5, abcf-2, abts-3, adm-2, adss-1, aex-3, akap-1, apa-2, attf-4, B0511.6, bug-1, byn-1, C16A3.6, C24A8.6, C44H9.5, cam-1, camt-1, cebp-1, ceh-14, cfi-1, ckr-2, clp-4, cls-3, coh-1,
cpna-5, cst-2, daf-3, daf-4, daf-5, dgk-3, dip-2, dlg-1, dpy-21, egl-10, egl-27, egl-4, egl-44, egl-8, F07H5.5, F10E7.9, F21D12.3, F26F12.3, F28C1.3, F32B5.6, F37A8.5, F46G10.2, F53C3.5, F53C3.6, F54C8.6,
F58D5.5, fbxa-24, fbxl-1, fkh-7, fmil-1, frm-7, gbb-1, gfrl-1, gmeb-1, gpa-7, gpb-1, gpcp-1, H10E21.5, hda-4, hif-1, ida-1, ilcr-1, ipla-2, jac-1, K02A6.3, K09F5.6, K09F6.10, K10C3.4, klc-2, klp-4,
kpc-1, ldb-1, let-526, lin-14, lin-17, lin-59, lpr-2, M01H9.3, M02E1.1, M163.1, madd-2, magi-1, mak-2, mdt-15, mef-2, mfb-1, mig-38, miz-1, mnk-1, mrp-2, mtm-3, myrf-2, ncr-1, ndrr-2, nep-11,
nhl-3, nhr-126, nhr-3, nhr-4, nhr-45, nhr-46, nhr-49, nhr-6, nhr-88, nipi-3, nlr-1, nmad-1, nog-1, nrx-1, nsy-1, nurf-1, nxf-1, ogt-1, olrn-1, pde-2, pde-3, pde-4, pdfr-1, pek-1, piki-1,
pkn-1, plc-1, plx-2, pmk-2, pry-1, ptl-1, ptp-1, ptp-3, qui-1, R02F11.2, R02F2.1, R04E5.8, R06C1.6, rbc-1, rbf-1, rig-1, rpi-2, rrf-2, scd-1, scrm-1, sea-2, seb-3, sek-1, siah-1, sipa-1,
sma-9, spc-1, sup-26, sup-37, syx-2, T04C9.1, T28B11.1, tax-6, tbc-14, ten-1, tent-5, toca-1, toe-4, tpa-1, trk-1, trp-2, tub-2, twk-2, ubc-8, unc-10, unc-103, unc-108, unc-14, unc-2, unc-34,
unc-44, unc-51, unc-53, unc-73, unc-79, unc-9, vab-15, vhp-1, vps-32.1, wdfy-3, xbx-5, Y105C5A.15, Y39G10AR.11, Y43F8C.3, Y44A6C.1, Y54G2A.26, Y57G11C.18, Y71G10AR.4, ZC443.3, zfh-2, zfp-1, zip-2, ZK470.2, zoo-1, ztf-7

Gene set: autophagy of nucleus (GO:0044804)
